Compounds and their targets, Probes & Drugs
Organism: Homo sapiens

WAY-277300: SMN1 (biochemical pActivity 4.95); RAB9A (biochemical pActivity 5.3)
WAY-350968: SMN1 (biochemical pActivity 4.95); RAB9A (biochemical pActivity 5.55); NPC1 (biochemical pActivity 5.5)
PD232956: SMN1 (biochemical pActivity 4.95); THRB (biochemical pActivity 8.25); MAPT (biochemical pActivity 5.05)
Benezenesulfonate: SMN1 (biochemical pActivity 4.95); TSHR (biochemical pActivity 4.4)
WAY-301720: SMN1 (biochemical pActivity 5.0); AMPC (biochemical pActivity 4.0)
SD-18151: SMN1 (biochemical pActivity 5.0); RORC (biochemical pActivity 4.97)
CL-59089: SMN1 (biochemical pActivity 5.15)
WAY-301383: SMN1 (biochemical pActivity 5.15)
PD228095: SMN1 (biochemical pActivity 5.15); AMPC (biochemical pActivity 6.1); LMNA (biochemical pActivity 7.95)
WAY-626605: SMN1 (biochemical pActivity 5.2); AMPC (biochemical pActivity 4.4)
PD232091: SMN1 (biochemical pActivity 5.2); HPGD (biochemical pActivity 6.08); LMNA (biochemical pActivity 7.6)
PD231947: SMN1 (biochemical pActivity 5.25)
PD232301: SMN1 (biochemical pActivity 5.25); ALDH1A1 (biochemical pActivity 4.95); RORC (biochemical pActivity 6.1)
PD232592: SMN1 (biochemical pActivity 5.3)
PD227989: SMN1 (biochemical pActivity 5.3); TP53 (biochemical pActivity 4.9); THRB (biochemical pActivity 6.8)
PD231460: SMN1 (biochemical pActivity 5.35)
PD231673: SMN1 (biochemical pActivity 5.35)
BENZYLTHIOURACIL: SMN1 (biochemical pActivity 5.35); FBA (biochemical pActivity 4.8)
PD227678: SMN1 (biochemical pActivity 5.35); HTT (biochemical pActivity 6.25); RORC (biochemical pActivity 5.4)
WAY-381441: SMN1 (biochemical pActivity 5.35); NS1 (biochemical pActivity 5.3)
WAY-388841: SMN1 (biochemical pActivity 5.4)
WAY-638867: SMN1 (biochemical pActivity 5.4); AMPC (biochemical pActivity 5.5); GAA (biochemical pActivity 4.95)
PD227375: SMN1 (biochemical pActivity 5.4); MAPT (biochemical pActivity 4.55); IMPA1 (biochemical pActivity 7.25)
PD230137: SMN1 (biochemical pActivity 5.4); TSHR (biochemical pActivity 6.2); RORC (biochemical pActivity 7.6)
WAY-625695: SMN1 (biochemical pActivity 5.45)
PD229265: SMN1 (biochemical pActivity 5.9); TP53 (biochemical pActivity 4.5)
WAY-359288-A: SMN1 (biochemical pActivity 5.95)
PD229590: SMN1 (biochemical pActivity 6.05); AMPC (biochemical pActivity 4.0)
PD228663: SMN1 (biochemical pActivity 6.05); IMPA1 (biochemical pActivity 7.5)
WAY-299819: SMN1 (biochemical pActivity 6.1)
PD233257: SMN1 (biochemical pActivity 6.15)
WAY-300777: SMN1 (biochemical pActivity 6.15); HTT (biochemical pActivity 5.25)
WAY-353013: SMN1 (biochemical pActivity 6.15); QPCT (biochemical pActivity 6.05); KMT2A (biochemical pActivity 4.35)
PD231006: SMN1 (biochemical pActivity 6.2); MAPT (biochemical pActivity 5.12); TP53 (biochemical pActivity 5.65)
PD233094: SMN1 (biochemical pActivity 6.2); TP53 (biochemical pActivity 5.5)
WAY-621858: SMN1 (biochemical pActivity 6.25); ALDH1A1 (biochemical pActivity 4.7)
PD120488: SMN1 (biochemical pActivity 6.25); GPR84 (cellular pActivity 5.61)
PD226911: SMN1 (biochemical pActivity 6.4); AMPC (biochemical pActivity 5.3)
PD231181: SMN1 (biochemical pActivity 6.4); HTT (biochemical pActivity 5.25); FBA (biochemical pActivity 5.45)
WAY-384585: SMN1 (biochemical pActivity 6.55)
